Organism: Homo sapiens
Source: ChEA3 tissue library, endocrine glands
Content: genes co-expressed with the factor in samples of this tissue

Co-expressed genes (300):
APOOL, BTN3A2, MARCHF6, ZNF302, AC000367.1, NCALD, HEPACAM, CFAP251, SCYL3, FGF23, GMFB, PRRG3, KCNJ15, HIF3A, AC006509.7, ZNF26, BUB1B, KNL1, DIS3L, USP8, RASGEF1B, DPP6, LCMT2, PDCD4, MYADML,
GPM6A, RP11-113I24.1, ESRRB, CYP2C19, SPATA4, ZNF688, UBTFL11, PCDHGA10, MOGAT3, SLC25A48, HMGN1P14, EEF1A1P31, PDGFA, STK31, PLD5, KCNJ2, RPS6KA6, SINHCAFP3, RP11-694O4.1, CACNA1A, RBFOX3, TNFSF13B, RPSAP48, LPAR4, RP3-499B10.3,
LYPD4, PLAG1, ZNG1E, FAM124A, CLDN11, BUB3P1, DDX4, PLEKHA3, B3GAT2, LMOD3, HS3ST1, ST8SIA1, HNF4A, PHACTR1, RP11-43P5.1, GFOD1, RP11-680E19.1, MIXL1, AC005086.2, WIPF3, SLC3A1, KCNJ3, KLRK1, BMPR1B, TCL1B,
PPM1K, CARMIL1, NOG, RP11-38O23.4, RPL23AP15, SEPTIN12, ANKS1B, VRK3, NEUROD2, DNMT3A, SCIN, EFNA5, RBM22P2, UBE2N, AC073055.2, RP11-324H7.1, GPR85, SCGB2A2, MTHFD2P1, GPR83, LRRC69, ARHGEF26, RP1-34L19.1, RNF122, BTBD7P1,
PRRT2, GDPGP1, KLLN, ATAD3C, ITPRIPL1, RPGRIP1, RP13-93L13.2, PCDHB1, CTD-2521M24.4, CDIN1, MYOG, CHMP4B, NKX3-1, NMD3, MAFF, SLC2A4, PPM1N, NPM1P40, MSR1, CELF4, GBP1P1, CNKSR2, RP11-484L7.1, DNAJB5P1, RP11-217O12.1,
LLNLF-187D8.1, ARID5B, RP11-44M6.3, ADAMTS4, GJD2, RNF168, RPS11P6, AL353898.1, GRM3, DPPA3, MLLT3, SLITRK2, FZD7, TTC17, MYO15A, LIPH, RBM20, CPEB1, SIX3, UBE2D4, MARCKSL1P2, CD47, CHST5, RP11-354K4.1, ZBTB8A,
KCNH6, RP11-93O17.2, STK33P1, SRGAP1, MIX23, MARVELD2, FGF8, ANKRD1, SCN11A, MAST4, SLC60A2P1, SHOX, RP11-111M22.2, BUB1, LRRC4C, NTNG1, RP11-462B18.1, CCDC170, IL5RA, MORN3, LPAR3, NR6A1, RHOXF2B, FOXP1, TTC39C,
DAW1, DPPA4, RP11-628J14.1, C10orf67, SP110, ARID3A, SENP7, EYA1, GPR35, BACH2, APOBEC3D, TPM4P1, NOX4, MACC1, ME2, SPIB, PAN3, DNAH3, LIN28A, TAT, IL1RAPL1, PAX5, TEX11, PRXL2C, LIN52,
GRIN2A, RRN3P3, RP11-722G7.1, NDUFV3, RP11-617J18.1, STMP1, MED19, VENTX, AC008686.1, SENP5, CEP43, SLC7A14, DCD, RAB12, FANCD2, METTL2A, DEPDC4, MAEL, SENP2, RP11-473P24.2, RAD54L2, CRIPT, LPIN3, TFAP4, HS3ST3B1,
NOVA1, ADD2, SLITRK5, B3GNT7, RPL12P13, SCLY, RP11-290O12.1, ATP5F1EP2, CD300E, RAD52, EML6, YWHAQP5, RP5-928E24.4, ZNG1C, AC111200.2, AXL, SUSD5, SLC30A4, PTGR3, IL10, AFMID, SLC60A1, KCNMB1, COMMD4, C3orf70,
HNRNPA1P54, GRIN3B, BTBD9, MTND4P6, CNDP1, SMIM31, ZNF121, BPNT1, RP11-762H8.2, CCDC27, ONECUT3, LRRC37A, DNAJC28, AC009302.2, RP11-312J18.5, EMX2, HTATSF1P1, BNIP3P28, DLX6, SYT14, EMP2, TPH1, KHDC3L, MORC2, RP11-257K9.8,
PGBD4, AIPL1, THRB, PTGIR, RP11-254G11.1, DAZL, RP11-566K19.12, RP5-1198O20.5, PYY, RP13-492C18.2, FBXO27, LRTM1, PKP2, CCNI2, SAG, PDZD7, ZNF333, RPS3AP46, AKAP5, NPFFR1, MS4A10, RNF152, SCRG1, USP27X, H2AC1

Transcription factor: KAT7 (lysine acetyltransferase 7)
